Organism: Homo sapiens
Source: Probes & Drugs

Targets (4):
- MAPK1 (mitogen-activated protein kinase 1): biochemical pActivity 4.9
- PDPK1 (3-phosphoinositide dependent protein kinase 1): biochemical pActivity 4.04
- PAK1 (p21 (RAC1) activated kinase 1): biochemical pActivity 4.75
- CHEK1 (checkpoint kinase 1): inhibitor; biochemical pActivity 4.38

Compound: PD004538
